# regulation of heart rate (GO:0002027)

Organism: Rattus norvegicus
Source: miEAA, GO Annotations mature

microRNAs (1):
rno-miR-328a-3p
